microRNA set: AUAGCCC
Species: Homo sapiens
Database: miEAA, miRBase Seed family mature

microRNAs (1):
- hsa-miR-3651
